Set: membrane raft organization
Species: Homo sapiens
Database: Harmonizome dataset GO Biological Process Annotations 2015
Description: A process that is carried out at the cellular level which results in the assembly, arrangement of constituent parts, or disassembly of membrane rafts, small (10-200 nm), heterogeneous, highly dynamic, sterol- and sphingolipid-enriched membrane domains that compartmentalize cellular processes. (Gene Ontology, GO_0031579)
Link: http://amigo.geneontology.org/amigo/term/GO:0031579
Set type: biological process

Genes (15):
- PACSIN2 (protein kinase C and casein kinase substrate in neurons 2)
- ANXA2 (annexin A2)
- RFTN1 (raftlin, lipid raft linker 1)
- MAL (mal, T cell differentiation protein (MAL blood group))
- CAV2 (caveolin 2)
- DOCK2 (dedicator of cytokinesis 2)
- EMP2 (epithelial membrane protein 2)
- CD2 (CD2 molecule)
- S100A10 (S100 calcium binding protein A10)
- CAV3 (caveolin 3)
- PPT1 (palmitoyl-protein thioesterase 1)
- NPC1 (NPC intracellular cholesterol transporter 1)
- CAV1 (caveolin 1)
- DLG1 (discs large MAGUK scaffold protein 1)
- MYADM (myeloid associated differentiation marker)
